Gene list: blastula
Species: Homo sapiens
Database: Harmonizome dataset TISSUES Curated Tissue Protein Expression Evidence Scores
Description: The usually spherical structure produced by cleavage of a zygote, consisting of a single layer of cells (blastoderm) surrounding a fluid-filled cavity (blastocoele). (BRENDA Tissue and Enzyme Source Ontology, BTO_0000128)
Set type: tissue
Association: protein-tissue associations by integrating evidence from manual literature curation
Measurement: association by literature curation

Genes (36):
ALPG BYSL CLPTM1 CNOT1 CSF1 CTU2 CYP11A1 DCTN5 DEAF1 FAM110A FBH1 FBXO31 FERMT2 FOCAD GMEB1 HAUS1 HAUS4 HIF1A HTATSF1 MAU2 MCM8 MICALL1 PDGFB RADX RPLP1
RTCB SFT2D1 SHC1 SIGMAR1 SLC1A5 SLC23A2 SLC35A5 SLC35E2A SLC35E2B XPO6 ZDHHC24
